Organism: Homo sapiens
Source: GenCC gene-disease validity submissions

Genes (1):
- WDR19 (WD repeat domain 19): strong (autosomal recessive, Labcorp Genetics (formerly Invitae)) PMID:22019273 PMID:23559409

Disease: Senior-Loken syndrome 8
Identifier: MONDO:0014579
